GO Molecular Function Annotations 2015
Organism: Homo sapiens
Source: Harmonizome

3-hydroxyoctanoyl-[acyl-carrier-protein] dehydratase activity: FASN
  Catalysis of the reaction: (3R)-3-hydroxyoctanoyl-[acyl-carrier protein] = H2O + 2-octenoyl-[acyl-carrier protein]. (Gene Ontology, GO_0047451)
glucagon receptor activity: GCGR, GLP1R, GLP2R
  Combining with glucagon and transmitting the signal across the membrane by activating an associated G-protein; promotes the exchange of GDP for GTP on the alpha subunit of a heterotrimeric G-protein complex. (Gene Ontology, GO_0004967)
thienylcyclohexylpiperidine binding: CEP104
  Interacting selectively and non-covalently with thienylcyclohexylpiperidine. (Gene Ontology, GO_0016596)
nad+ diphosphatase activity: NUDT12
  Catalysis of the reaction: NAD+ + H2O = AMP + NMN. (Gene Ontology, GO_0000210)
n-acylneuraminate-9-phosphate synthase activity: NANS
  Catalysis of the reaction: H2O + phosphoenolpyruvate + N-acyl-D-mannosamine 6-phosphate = phosphate + N-acylneuraminate 9-phosphate. (Gene Ontology, GO_0047444)
oxaloacetate decarboxylase activity: ME1, ME2, ME3
  Catalysis of the reaction: oxaloacetate = pyruvate + CO2. (Gene Ontology, GO_0008948)
farnesylated protein binding: AIPL1
  Interacting selectively and non-covalently with a farnesylated protein. (Gene Ontology, GO_0001918)
spermine synthase activity: SMS
  Catalysis of the reaction: S-adenosylmethioninamine + spermidine = 5'-methylthioadenosine + spermine. (Gene Ontology, GO_0016768)
four-way junction helicase activity: BLM, WRN
  Catalysis of the unwinding of the DNA helix of DNA containing four-way junctions, including Holliday junctions. (Gene Ontology, GO_0009378)
extracellular matrix protein binding: ITGAV, ITGB8
  Interacting selectively and non-covalently with a protein that is part of an extracellular matrix. (Gene Ontology, GO_1990430)
acid-ammonia (or amide) ligase activity: GLUL, LGSN
  Catalysis of the ligation of an acid to ammonia (NH3) or an amide via a carbon-nitrogen bond, with the concomitant hydrolysis of the diphosphate bond in ATP or a similar triphosphate. (Gene Ontology, GO_0016880)
procollagen-lysine 5-dioxygenase activity: PLOD1, PLOD2, PLOD3
  Catalysis of the reaction: procollagen L-lysine + 2-oxoglutarate + O2 = procollagen 5-hydroxy-L-lysine + succinate + CO2. (Gene Ontology, GO_0008475)
arachidonate 5-lipoxygenase activity: ALOX5
  Catalysis of the reaction: arachidonate + O2 = (6E,8Z,11Z,14Z)-(5S)-5-hydroperoxycosa-6,8,11,14-tetraenoate. (Gene Ontology, GO_0004051)
exo-alpha-(2->3)-sialidase activity: NEU1, NEU2, NEU3, NEU4
  Catalysis of the hydrolysis of alpha-(2->3)-glycosidic linkages of terminal sialic residues in substrates. (Gene Ontology, GO_0052794)
protein-n-terminal glutamine amidohydrolase activity: NTAQ1
  Catalysis of the reaction: protein-N-terminal-L-glutamine + H2O = protein-N-terminal-L-glutamate + NH3. This reaction is the deamidation of an N-terminal glutamine residue of a protein. (Gene Ontology, GO_0070773)
neuropilin binding: SEMA3A
  Interacting selectively and non-covalently with a member of the neuropilin family. (Gene Ontology, GO_0038191)
sulfate binding: CD34
  Interacting selectively and non-covalently with sulfate, SO4(2-), a negatively charged small molecule. (Gene Ontology, GO_0043199)
alpha-(1,2)-fucosyltransferase activity: CLASP2, FUT1, FUT2
  Catalysis of the transfer of an L-fucosyl group from GDP-beta-L-fucose to an acceptor molecule to form an alpha-(1->2) linkage. (Gene Ontology, GO_0031127)
dopamine:sodium symporter activity: SLC6A3
  Catalysis of the transfer of a solute or solutes from one side of a membrane to the other according to the reaction: dopamine(out) + Na+(out) = dopamine(in) + Na+(in). (Gene Ontology, GO_0005330)
structural constituent of myelin sheath: MAL, MBP, MOBP, NCMAP, PLP1
  The action of a molecule that contributes to the structural integrity of the myelin sheath of a nerve. (Gene Ontology, GO_0019911)
pristanoyl-coa oxidase activity: ACOX2, ACOX3
  Catalysis of the reaction: pristanoyl-CoA + O2 = trans-2,3-dehydropristanoyl-CoA + hydrogen peroxide. (Gene Ontology, GO_0016402)
[methionine synthase] reductase activity: MTRR
  Catalysis of the reaction: [methionine synthase]-cob(II)alamin + NADPH + H+ + S-adenosyl methionine = [methionine synthase]-methylcob(I)alamin + S-adenosylhomocysteine + NADP+. (Gene Ontology, GO_0030586)
o-acetyltransferase activity: CHAT, CRAT, GNPAT, LPCAT1, LPCAT2, LPCAT4
  Catalysis of the transfer of an acetyl group to an oxygen atom on the acceptor molecule. (Gene Ontology, GO_0016413)
galactosylxylosylprotein 3-beta-galactosyltransferase activity: B3GALT6
  Catalysis of the reaction: 4-beta-D-galactosyl-O-beta-D-xylosylprotein + UDP-galactose = 3-beta-D-galactosyl-4-beta-D-galactosyl-O-beta-D-xylosylprotein + UDP. (Gene Ontology, GO_0047220)
caffeine oxidase activity: CYP1A2, CYP2C8, CYP2C9, CYP3A4
  Catalysis of the reaction: caffeine + O2 + 2 H+ + 2 e- = 1,3,7-trimethyluric acid + H2O. (Gene Ontology, GO_0034875)
chitobiosyldiphosphodolichol beta-mannosyltransferase activity: ALG1
  Catalysis of the reaction: GDP-mannose + chitobiosyldiphosphodolichol = GDP + beta-D-mannosylchitobiosyldiphosphodolichol. (Gene Ontology, GO_0004578)
alkane 1-monooxygenase activity: CYP4A11, CYP4A22, CYP4F12, CYP4F2, CYP4F8
  Catalysis of the reaction: octane + reduced rubredoxin + O2 = 1-octanol + oxidized rubredoxin + H2O. (Gene Ontology, GO_0018685)
coumarin 7-hydroxylase activity: CYP2A6
  Catalysis of the reaction: coumarin + O2 + NADPH + H+ = hydroxycoumarin + H2O + NADP+. (Gene Ontology, GO_0008389)
sodium:iodide symporter activity: SLC5A5
  Catalysis of the transfer of a solute or solutes from one side of a membrane to the other according to the reaction: iodide(out) + Na+(out) = iodide(in) + Na+(in). (Gene Ontology, GO_0008507)
d-aspartate oxidase activity: DDO
  Catalysis of the reaction: D-aspartate + H2O + O2 = oxaloacetate + NH3 + hydrogen peroxide. (Gene Ontology, GO_0008445)
